# EP4 subtype prostaglandin E2 receptor binding

Organism: Sus scrofa
Source: Gene Ontology annotations
Aspect: molecular function
Evidence codes: IEA electronic annotation

Binding to an EP4 subtype prostaglandin E2 receptor.

Genes annotated directly (1):
- FEM1A (fem-1 homolog A): enables, IEA

Identifier: GO:0031867
Synonyms: prostanoid EP4 receptor binding
Parent terms: is a prostanoid receptor binding
